post-embryonic animal morphogenesis
Drosophila melanogaster, Gene Ontology annotations

The process, occurring after animal embryonic development, by which anatomical structures are generated and organized.

Identifier: GO:0009886
Synonyms: post-embryonic morphogenesis of an anatomical structure
Parent terms: is a anatomical structure morphogenesis; part of post-embryonic development
Child terms with annotated genes: establishment of imaginal disc-derived wing hair orientation (25); larval salivary gland morphogenesis (11); apposition of dorsal and ventral imaginal disc-derived wing surfaces (18); tergite morphogenesis (1); sternite morphogenesis (1); imaginal disc eversion (7); imaginal disc-derived wing vein morphogenesis (46); imaginal disc-derived wing margin morphogenesis (54); morphogenesis of larval imaginal disc epithelium (7); imaginal disc-derived leg joint morphogenesis (12); salivary gland histolysis (11); post-embryonic appendage morphogenesis (325); larval central nervous system remodeling (6); imaginal disc-derived wing hair outgrowth (1); imaginal disc fusion (35); imaginal disc fusion, thorax closure (35); post-embryonic digestive tract morphogenesis (3); instar larval or pupal morphogenesis (450); antennal morphogenesis (14); antennal joint morphogenesis (1); notum morphogenesis (5); ocellus morphogenesis (1); cell elongation involved in imaginal disc-derived wing morphogenesis (11)
Aspect: biological process
Further genes annotated only to more specific terms: 464
Evidence codes: IEA electronic annotation

Genes annotated directly (1):
- Duox (Dual oxidase): involved in, IEA
